GO term: growth factor complex
Species: Canis lupus familiaris
Database: Gene Ontology annotations
Description: A protein complex that has growth factor activity.
Identifier: GO:0036454
Parent terms: is a protein-containing complex
Child terms with annotated genes: insulin-like growth factor binding protein complex (2)
Aspect: cellular component
Evidence codes: IEA electronic annotation

Genes annotated directly (1):
- VEGFC (vascular endothelial growth factor C): part of, IEA

Further genes annotated to more specific terms (2):
IGFALS IGFBP3
